Curated gene-disease associations, DisGeNET
Organism: Homo sapiens

Deficiency of sedoheptulokinase: SHPK
Deficiency, Hexosediphosphatase: FBP1
Deformity of facial bone: MN1
Degenerative Intervertebral Discs: TGFB1, SPARC
Dehydrated Hereditary Stomatocytosis, Pseudohyperkalemia, and Perinatal Edema: PIEZO1
Dehydration: AVP
Dejerine-Lichtheim Phenomenon: L1CAM, PLAT
Delayed Emergence from Anesthesia: BTBD1, ZFAND6
Delayed Hypersensitivity: ALB
Delayed developmental milestones: TSEN15
Deletion 11p13: BDNF, PAX6, WT1
Delirium, Dementia, Amnestic, Cognitive Disorders: INS
Delta-Beta Thalassemia: HBB, HBD, HBG1
Delusional disorder: DPYSL2
Dementia, Vascular: SDHAF1
Dementia, familial Danish: ITM2B
Dengue Fever: CD209
Dengue Shock Syndrome: PLCE1, MICB, CLEC5A
Dent Disease 2: OCRL
Dent disease 1: CLCN5
Dent disease type 2: OCRL
Dent's disease: CLCN5
Dental Diseases: FGF3, FADD
Dental Enamel Hypoplasia: PTDSS1, PEX26
Dentin dyspalsia, Shields type 2: DSPP
Dentinogenesis Imperfecta: DSPP
Dentinogenesis imperfecta - Shield's type III (disorder): DSPP
Dentinogenesis imperfecta without osteogenesis imperfecta: DSPP, TDP2
Denys-Drash Syndrome: WT1
Deoxyguanosine Kinase Deficiency: DGUOK, SAMHD1
Depression in children: TPPP
Depressive episode, unspecified: S100A10, HPSE
Derealization: TRPV4
Dermatitis, Atopic, 2: FLG
Dermatitis, Photoallergic: AGPS
Dermatofibrosarcoma: PDGFB
Dermatofibrosarcoma Protuberans: COL1A1, PDGFB
Dermatofibrosarcoma Protuberans, Myxoid: PDGFB
Dermatofibrosis lenticularis disseminata: LEMD3
Dermatopathia pigmentosa reticularis: KRT14
